Maz (MYC-associated zinc finger protein (purine-binding transcription factor))
Mus musculus, TransmiR v3, ChIP-seq

Level 1: binding at a predicted promoter (132):
mmu-mir-92a-1 mmu-mir-12197 mmu-mir-5627 mmu-mir-6992 mmu-mir-144 mmu-mir-7019 mmu-mir-7220 mmu-mir-219a-1 mmu-mir-19b-1 mmu-mir-7060 mmu-mir-1970c mmu-mir-7023 mmu-mir-8090 mmu-mir-6903 mmu-mir-1945 mmu-mir-486a mmu-mir-3089 mmu-mir-12193 mmu-mir-6974 mmu-mir-1946b mmu-mir-8105 mmu-mir-23b mmu-mir-7670 mmu-mir-326 mmu-mir-6991
mmu-mir-146b mmu-mir-3473e mmu-mir-7677 mmu-mir-5104b mmu-mir-6902 mmu-mir-124-3 mmu-mir-6939 mmu-mir-219c mmu-mir-20a mmu-mir-451a mmu-mir-466i mmu-mir-6995 mmu-mir-21a mmu-mir-7025 mmu-mir-762 mmu-mir-6345 mmu-mir-5135 mmu-mir-3083b mmu-mir-615 mmu-mir-7011 mmu-mir-7235 mmu-mir-688 mmu-mir-12202 mmu-mir-5620 mmu-mir-1934
mmu-mir-195a mmu-mir-132 mmu-mir-12201 mmu-mir-7687 mmu-mir-101c mmu-mir-126a mmu-mir-6896 mmu-mir-5129 mmu-mir-27b mmu-mir-449b mmu-mir-6236 mmu-mir-3099 mmu-mir-6948 mmu-mir-1893 mmu-mir-191 mmu-mir-484 mmu-mir-7671 mmu-mir-8111 mmu-mir-6982 mmu-mir-7073 mmu-mir-425 mmu-mir-692-2 mmu-mir-7658 mmu-mir-19a mmu-mir-3063
mmu-mir-12206 mmu-mir-12194 mmu-mir-212 mmu-mir-1941 mmu-mir-21c mmu-mir-3086 mmu-mir-12180 mmu-mir-449c mmu-mir-17 mmu-mir-6369 mmu-mir-5113 mmu-mir-219b mmu-mir-449a mmu-mir-681 mmu-mir-7666 mmu-mir-12191 mmu-mir-130a mmu-mir-7040 mmu-mir-12203 mmu-mir-8091 mmu-mir-24-1 mmu-mir-6913 mmu-mir-7b mmu-mir-1956 mmu-mir-7654
mmu-mir-3092 mmu-mir-497b mmu-mir-6347 mmu-mir-5106 mmu-mir-7673 mmu-mir-92b mmu-mir-342 mmu-mir-12186 mmu-mir-5119 mmu-mir-18a mmu-mir-6987 mmu-mir-8109 mmu-mir-1191b mmu-mir-6769b mmu-mir-497a mmu-mir-7039 mmu-mir-5126 mmu-mir-339 mmu-mir-701 mmu-mir-6964 mmu-mir-1982 mmu-mir-8107 mmu-mir-707 mmu-mir-7012 mmu-mir-1968
mmu-mir-7044 mmu-mir-5098 mmu-mir-12192 mmu-mir-6409 mmu-mir-128-1 mmu-mir-5101 mmu-mir-5615-1

Level 2: binding at a promoter supported by high-throughput data (303):
mmu-mir-1843b, mmu-mir-6944, mmu-mir-6920, mmu-mir-6970, mmu-mir-6993, mmu-let-7i, mmu-mir-551b, mmu-mir-3569, mmu-mir-155, mmu-mir-8108, mmu-mir-186, mmu-mir-5114, mmu-let-7e, mmu-mir-5621, mmu-mir-6968, mmu-mir-7078, mmu-mir-670, mmu-mir-6910, mmu-mir-182, mmu-mir-1843a, mmu-mir-6919, mmu-mir-365-1, mmu-mir-3960, mmu-mir-7006, mmu-mir-24-2,
mmu-mir-16-1, mmu-mir-6976, mmu-mir-705, mmu-mir-5131, mmu-mir-423, mmu-mir-6911, mmu-mir-1948, mmu-mir-676, mmu-mir-7682, mmu-mir-7017, mmu-mir-466q, mmu-mir-7000, mmu-mir-7082, mmu-mir-378a, mmu-mir-6963, mmu-mir-101b, mmu-mir-692-1, mmu-mir-7054, mmu-mir-6922, mmu-let-7g, mmu-mir-5618, mmu-mir-199b, mmu-mir-6971, mmu-mir-8106, mmu-mir-185,
mmu-mir-7037, mmu-mir-5133, mmu-let-7f-1, mmu-mir-96, mmu-mir-7022, mmu-mir-153, mmu-mir-702, mmu-mir-6407, mmu-mir-6403, mmu-mir-8112, mmu-mir-6541, mmu-mir-7238, mmu-mir-9768, mmu-mir-1938, mmu-mir-6915, mmu-mir-1291, mmu-mir-7041, mmu-mir-3112, mmu-mir-7028, mmu-mir-3108, mmu-mir-15a, mmu-mir-3075, mmu-mir-6897, mmu-mir-763, mmu-mir-6898,
mmu-mir-3620, mmu-mir-6937, mmu-mir-8114, mmu-mir-6538, mmu-mir-3101, mmu-mir-761, mmu-mir-26a-1, mmu-mir-107, mmu-mir-6921, mmu-mir-7074, mmu-mir-6934, mmu-mir-7236, mmu-mir-7669, mmu-mir-7081, mmu-mir-101a, mmu-mir-5625, mmu-mir-5125, mmu-mir-6926, mmu-let-7b, mmu-mir-6930, mmu-mir-1950, mmu-mir-7231, mmu-mir-7021, mmu-mir-6966, mmu-mir-3094,
mmu-mir-704, mmu-mir-6399, mmu-mir-700, mmu-mir-3535, mmu-mir-3618, mmu-mir-1933, mmu-mir-6940, mmu-mir-7064, mmu-mir-1898, mmu-mir-28a, mmu-mir-142a, mmu-mir-6955, mmu-mir-1962, mmu-mir-6540, mmu-mir-7117, mmu-mir-3082, mmu-mir-706, mmu-mir-6905, mmu-mir-33, mmu-mir-7089, mmu-mir-7578, mmu-mir-23a, mmu-mir-5619, mmu-mir-103-1, mmu-mir-677,
mmu-mir-6932, mmu-mir-6997, mmu-mir-99b, mmu-mir-1955, mmu-mir-6537, mmu-mir-7018, mmu-mir-5617, mmu-mir-690, mmu-mir-691, mmu-mir-7045, mmu-mir-598, mmu-mir-1942, mmu-mir-129-2, mmu-mir-8097, mmu-mir-3572, mmu-mir-152, mmu-mir-5616, mmu-mir-5123, mmu-mir-697, mmu-mir-26b, mmu-mir-3064, mmu-mir-145a, mmu-mir-3061, mmu-mir-709, mmu-mir-8102,
mmu-mir-7013, mmu-mir-7090, mmu-mir-8093, mmu-mir-721, mmu-mir-148a, mmu-mir-6904, mmu-mir-6335, mmu-mir-1224, mmu-mir-143, mmu-mir-7653, mmu-mir-1306, mmu-mir-1947, mmu-mir-3109, mmu-mir-3473g, mmu-mir-2861, mmu-mir-1903, mmu-mir-7035, mmu-mir-6990, mmu-mir-7042, mmu-mir-6928, mmu-mir-1190, mmu-mir-1930, mmu-mir-652, mmu-mir-3060, mmu-mir-1936,
mmu-mir-7016, mmu-mir-6958, mmu-mir-7225, mmu-mir-693, mmu-mir-7036b, mmu-mir-30e, mmu-mir-1957a, mmu-mir-6916, mmu-mir-7a-1, mmu-mir-6988, mmu-mir-6914, mmu-mir-7651, mmu-mir-6943, mmu-mir-6967-1, mmu-mir-653, mmu-mir-6951, mmu-mir-6965, mmu-mir-125a, mmu-mir-350, mmu-mir-31, mmu-mir-6418, mmu-mir-7027, mmu-mir-21b, mmu-mir-6917, mmu-mir-1966,
mmu-mir-26a-2, mmu-mir-6942, mmu-mir-6986, mmu-mir-6925, mmu-mir-8092, mmu-mir-3154, mmu-mir-7663, mmu-mir-7030, mmu-mir-6374, mmu-mir-1927, mmu-mir-7077, mmu-mir-6952, mmu-mir-6984, mmu-mir-6994, mmu-mir-5100, mmu-mir-7056, mmu-mir-6977, mmu-mir-6387, mmu-mir-7002, mmu-mir-5623, mmu-mir-6900, mmu-mir-8103, mmu-mir-664, mmu-mir-210, mmu-mir-6989,
mmu-mir-489, mmu-mir-7115, mmu-mir-7034, mmu-mir-8100, mmu-mir-193b, mmu-mir-3106, mmu-mir-6999, mmu-mir-8098, mmu-mir-1231, mmu-mir-7648, mmu-mir-7024, mmu-let-7d, mmu-mir-1949, mmu-mir-3087, mmu-mir-7004, mmu-mir-7015, mmu-mir-6400, mmu-mir-1907, mmu-mir-7675, mmu-mir-6935, mmu-mir-30d, mmu-mir-7219, mmu-mir-6998, mmu-mir-1960, mmu-mir-1967,
mmu-mir-7661, mmu-mir-6907, mmu-mir-760, mmu-mir-7657, mmu-mir-3058, mmu-mir-7655, mmu-mir-32, mmu-mir-6899, mmu-mir-140, mmu-mir-1931, mmu-mir-5122, mmu-mir-3077, mmu-mir-7224, mmu-mir-5130, mmu-mir-1894, mmu-mir-6927, mmu-mir-345, mmu-mir-8101, mmu-mir-5134, mmu-mir-8118, mmu-mir-28c, mmu-mir-149, mmu-mir-3473f, mmu-mir-7118, mmu-mir-7075,
mmu-mir-6979, mmu-mir-207, mmu-mir-546, mmu-mir-872, mmu-mir-6962, mmu-mir-7116, mmu-mir-183, mmu-mir-7052, mmu-mir-27a, mmu-mir-6967-2, mmu-mir-7032, mmu-mir-7227, mmu-mir-30c-1, mmu-let-7a-1, mmu-mir-7063, mmu-mir-7237, mmu-mir-7647, mmu-let-7c-2, mmu-mir-3097, mmu-mir-3076, mmu-mir-7031, mmu-mir-6946, mmu-mir-346, mmu-mir-1943, mmu-mir-320,
mmu-mir-129-1, mmu-mir-7660, mmu-mir-7046
